Organism: Mus musculus
Source: MSigDB 2026.2.Mm, Mammalian Phenotype Ontology

Members (23):
Ace Bdkrb2 Bicc1 Cldn17 Col4a1 Crim1 Dcn Glis2 Glis3 Gne Invs Lepr Mitf Mxi1 Nphs1 Pja2 Pkd2 Pkhd1 Rrm2b Sctr Tns1 Uox Wwtr1

Set: MP_INCREASED_GLOMERULAR_CAPSULE_SPACE
increased volume of the luminal region between the glomerular capsule visceral and parietal layers, into which filtrate enters after passing through the filtration barrier from the glomerular capillaries
Exact source: MP:0011501
